# estradiol 17-beta-dehydrogenase [NAD(P)+] activity

Organism: Xenopus tropicalis
Source: Gene Ontology annotations
Aspect: molecular function
Evidence codes: IBA biological aspect of ancestor; IEA electronic annotation

Catalysis of the reaction: estradiol-17-beta + NAD(P)+ = estrone + NAD(P)H + H+. The activity can use NAD+ or NADP+ as the acceptor.

Genes annotated directly (3):
- hsd17b1 (hydroxysteroid (17-beta) dehydrogenase 1): enables, IEA; IBA
- hsd17b10 (hydroxysteroid (17-beta) dehydrogenase 10): enables, IEA; IBA
- hsd17b7 (hydroxysteroid (17-beta) dehydrogenase 7): enables, IEA; IBA

Genes annotated directly: enables, IEA (11):
hsd17b11 hsd17b12 LOC100491569 dhrs11 rdh8 XB1000829 XB5863530 hsdl1 hsd17b13 hsd17b3 hsd17b8

Identifier: GO:0004303
Parent terms: is a steroid dehydrogenase activity, acting on the CH-OH group of donors, NAD or NADP as acceptor
